Organism: Homo sapiens
Source: miEAA, GO Annotations indirect mature

microRNAs (17):
hsa-miR-3911, hsa-miR-4770, hsa-miR-6088, hsa-miR-8485, hsa-miR-7855-5p, hsa-miR-6768-5p, hsa-miR-147a, hsa-miR-644a, hsa-miR-6867-5p, hsa-miR-4269, hsa-miR-143-3p, hsa-miR-146a-5p, hsa-miR-4708-5p, hsa-miR-4710, hsa-miR-3622a-5p, hsa-miR-574-5p, hsa-miR-6715b-5p

microRNA set: positive regulation of sodium ion transmembrane transport (GO:1902307)
